Set: Dentin and Enamel Dysruprion in Bloch-Sulzberger Syndrome
Species: Homo sapiens
Database: Enrichr library Elsevier Pathway Collection
Set type: genes taking part in a curated pathway
Resource: http://www.transgene.ru/disease-pathways/

Genes (20):
AMBN, AMELX, BGLAP, DSPP, IKBKG, LTB, RIPK1, RUNX2, SP1, SPP1, SRF, TNF, TNFRSF13B, TNFRSF17, TNFRSF1A, TNFSF13, TNFSF13B, TRADD, TRAF5, TUFT1
